# regulation of dendritic spine maintenance

Organism: Homo sapiens
Source: Harmonizome dataset GO Biological Process Annotations 2025
Set type: biological process
Association: gene-biological process associations from curated gene annotations
Measurement: association by literature curation

Any process that modulates the frequency, rate or extent of dendritic spine maintenance. (Gene Ontology, GO_1902950)

Genes (10):
- APOE (apolipoprotein E)
- APP (amyloid beta precursor protein)
- FCGR2B (Fc gamma receptor IIb)
- FYN (FYN proto-oncogene, Src family tyrosine kinase)
- GRIN2B (glutamate ionotropic receptor NMDA type subunit 2B)
- HOMER1 (homer scaffold protein 1)
- INS (insulin)
- NEDD9 (neural precursor cell expressed, developmentally down-regulated 9)
- PRNP (prion protein (Kanno blood group))
- VPS35 (VPS35 retromer complex component)

Link: http://amigo.geneontology.org/amigo/term/GO:1902950
